# Hypertyrosinemia

Organism: Homo sapiens
Source: Harmonizome dataset DisGeNET Gene-Disease Associations
Set type: disease
Association: gene-disease associations curated from genetic association studies
Measurement: genetic association by data aggregation from genome-wide association and other genetic association studies

Genes (13):
- NBN (nibrin)
- SACS (sacsin molecular chaperone)
- NME1 (NME/NM23 nucleoside diphosphate kinase 1)
- XK (X-linked Kx blood group antigen, Kell and VPS13A binding protein)
- FAH (fumarylacetoacetate hydrolase)
- NLRP1 (NLR family pyrin domain containing 1)
- PELI1 (pellino E3 ubiquitin protein ligase 1)
- TTC36 (tetratricopeptide repeat domain 36)
- QPCT (glutaminyl-peptide cyclotransferase)
- HPD (4-hydroxyphenylpyruvate dioxygenase)
- STK33 (serine/threonine kinase 33)
- PURA (purine rich element binding protein A)
- TAT (tyrosine aminotransferase)

Link: https://www.disgenet.org/browser/0/1/0/C1879362
